Organism: Homo sapiens
Source: Harmonizome dataset GO Biological Process Annotations 2015
Set type: biological process

Genes (14):
- AGPAT5 (1-acylglycerol-3-phosphate O-acyltransferase 5)
- CDIPT (CDP-diacylglycerol--inositol 3-phosphatidyltransferase)
- AGPAT1 (1-acylglycerol-3-phosphate O-acyltransferase 1)
- CDS2 (CDP-diacylglycerol synthase 2)
- AGPAT4 (1-acylglycerol-3-phosphate O-acyltransferase 4)
- GPAT2 (glycerol-3-phosphate acyltransferase 2, mitochondrial)
- CDS1 (CDP-diacylglycerol synthase 1)
- GPAT3 (glycerol-3-phosphate acyltransferase 3)
- AGPAT2 (1-acylglycerol-3-phosphate O-acyltransferase 2)
- AGPAT3 (1-acylglycerol-3-phosphate O-acyltransferase 3)
- TAMM41 (TAM41 mitochondrial translocator assembly and maintenance homolog)
- GPAM (glycerol-3-phosphate acyltransferase, mitochondrial)
- LCLAT1 (lysocardiolipin acyltransferase 1)
- GPAT4 (glycerol-3-phosphate acyltransferase 4)

Gene list: cdp-diacylglycerol metabolic process
The chemical reactions and pathways involving CDP-diacylglycerol, CDP-1,2-diacylglycerol, a substance composed of diacylglycerol in glycosidic linkage with cytidine diphosphate. It is a common intermediate in phospholipid biosynthesis. (Gene Ontology, GO_0046341)
Link: http://amigo.geneontology.org/amigo/term/GO:0046341
